# PD083966

Organism: Homo sapiens
Source: Probes & Drugs

Targets (4):
- ADAM17 (ADAM metallopeptidase domain 17): biochemical pActivity 8.05
- MMP1 (matrix metallopeptidase 1): biochemical pActivity 6.73
- MMP3 (matrix metallopeptidase 3): biochemical pActivity 6.7
- MMP9 (matrix metallopeptidase 9): biochemical pActivity 6.94
